Organism: Homo sapiens
Source: Harmonizome dataset DisGeNET Gene-Disease Associations
Set type: disease
Association: gene-disease associations curated from genetic association studies
Measurement: genetic association by data aggregation from genome-wide association and other genetic association studies

Genes (10):
ABL1, CASP1, CD34, CES2, IGH, KMT2A, KRT20, MS4A1, MTTP, MYC

Gene list: Adult Burkitt Leukemia
Link: https://www.disgenet.org/browser/0/1/0/C0279591
